microRNA set: CACUAUU
Species: Sus scrofa
Database: miEAA, miRBase Seed family mature

microRNAs (1):
ssc-miR-9837-5p
